ovarian dysgenesis 1
Homo sapiens, Alliance of Genome Resources disease annotations

A 46 XX gonadal dysgenesis that has material basis in homozygous or compound heterozygous mutation in the gene encoding follicle-stimulating hormone receptor on chromosome 2p16.

Identifier: DOID:0080493
Synonyms: hypergonadotropic ovarian failure; ODG1; ovarian dysgenesis, hypergonadotropic, autosomal recessive; ovarian dysgenesis, hypergonadotropic, with normal karyotype; ovarian dysgenesis I
Parent terms: is a autosomal recessive disease; is a 46 XX gonadal dysgenesis
Evidence codes: IAGP association of genotype and phenotype

Associated genes (1):
- FSHR (follicle stimulating hormone receptor): implicated, IAGP
